trypanosomiasis
Saccharomyces cerevisiae S288C, Alliance of Genome Resources disease annotations

A parasitic protozoa infectious disease that involves infection caused by parasitic protozoan of the genus Trypanosoma in animals and humans.

Identifier: DOID:10113
Synonyms: Trypanosomiases
Parent terms: is a parasitic protozoa infectious disease; is a Euglenozoa Infections
Child terms with annotated genes: sleeping sickness (1); Chagas disease (2)
Evidence codes: IEA electronic annotation

Associated genes (1):
- AAH1 (adenine deaminase): marker via orthology, IEA based on Ada (Rno)

Further genes annotated to more specific terms (3):
- GPI10 (putative glycosylphosphatidylinositol-alpha 1,2 mannosyltransferase)
- SSE1 (adenyl-nucleotide exchange factor SSE1)
- SSE2 (adenyl-nucleotide exchange factor SSE2)
